Organism: Xenopus tropicalis
Source: Alliance of Genome Resources disease annotations (part 2 of 2)
Further genes annotated only to more specific terms: 344
Evidence codes: IEA electronic annotation

Associated genes, continued:
- invs: implicated via orthology, IEA based on INVS (Hsa)
- itga9: implicated via orthology, IEA based on ITGA9 (Hsa)
- itgav: marker via orthology, IEA based on Itgav (Rno)
- jun: implicated via orthology, IEA based on Jun (Rno)
- kcna3 (potassium channel, voltage gated shaker related subfamily A, member 3): marker via orthology, IEA based on KCNA3 (Hsa)
- kcna5: marker via orthology, IEA based on Kcna5 (Rno)
- kcnab1: marker via orthology, IEA based on Kcnab1 (Rno)
- kcnj11: marker via orthology, IEA based on Kcnj11 (Rno)
- kcnj8: implicated via orthology, IEA based on Kcnj8 (Rno)
- kcnmb1: marker via orthology, IEA based on Kcnmb1 (Rno) | implicated via orthology, IEA based on KCNMB1 (Hsa), Kcnmb1 (Rno)
- kcnn4: implicated via orthology, IEA based on Kcnn4 (Rno) | marker via orthology, IEA based on KCNN4 (Hsa)
- kcnq1: implicated via orthology, IEA based on Kcnq1 (Rno)
- kdr (kinase insert domain receptor): implicated via orthology, IEA based on KDR (Hsa) | marker via orthology, IEA based on Kdr (Rno)
- kif6: implicated via orthology, IEA based on KIF6 (Hsa)
- kl: implicated via orthology, IEA based on Kl (Rno)
- klkb1: marker via orthology, IEA based on KLKB1 (Hsa)
- kynu: implicated via orthology, IEA based on Kynu (Rno)
- ldha: marker via orthology, IEA based on Ldha (Rno)
- lep: implicated via orthology, IEA based on LEP (Hsa), Lep (Rno)
- lepr: implicated via orthology, IEA based on LEPR (Hsa), Lepr (Rno); IEA based on Lepr (Rno)
- lgals3: marker via orthology, IEA based on Lgals3 (Rno)
- lipe: implicated via orthology, IEA based on LIPE (Hsa)
- lipg: implicated via orthology, IEA based on Lipg (Rno)
- LOC100135405: implicated via orthology, IEA based on Comt (Rno); IEA based on COMT (Hsa)
- LOC100485189: implicated via orthology, IEA based on KLK1 (Hsa); IEA based on KLK1 (Hsa), Klk1b3 (Rno) | marker via orthology, IEA based on Klk1 (Rno)
- LOC100485347: implicated via orthology, IEA based on KLK1 (Hsa); IEA based on KLK1 (Hsa), Klk1b3 (Rno) | marker via orthology, IEA based on Klk1 (Rno)
- LOC100485637: marker via orthology, IEA based on Myh7 (Rno)
- LOC100487533: marker via orthology, IEA based on Klk1 (Rno) | implicated via orthology, IEA based on KLK1 (Hsa), Klk1b3 (Rno); IEA based on KLK1 (Hsa)
- LOC100487769: marker via orthology, IEA based on Crp (Rno)
- LOC100487834: marker via orthology, IEA based on Aqp4 (Rno)
- LOC100489587 (C-reactive protein): marker via orthology, IEA based on Crp (Rno)
- LOC100489659: marker via orthology, IEA based on Crp (Rno)
- LOC100489750: marker via orthology, IEA based on Crp (Rno)
- LOC100490829: marker via orthology, IEA based on Crp (Rno)
- LOC100491571: implicated via orthology, IEA based on ABO (Hsa)
- LOC100491742: implicated via orthology, IEA based on ABO (Hsa)
- LOC100491908: implicated via orthology, IEA based on ABO (Hsa)
- LOC100491968: marker via orthology, IEA based on C3 (Rno)
- LOC100492134: marker via orthology, IEA based on C3 (Rno)
- LOC100492907: implicated via orthology, IEA based on ABO (Hsa)
- LOC100492966 (A.superbus venom factor 1): marker via orthology, IEA based on C3 (Rno)
- LOC100494223: marker via orthology, IEA based on S100B (Hsa)
- LOC100494295: marker via orthology, IEA based on BCHE (Hsa)
- LOC100494645: marker via orthology, IEA based on Crp (Rno)
- LOC100494743: marker via orthology, IEA based on ICAM1 (Hsa)
- LOC100494903: marker via orthology, IEA based on ICAM1 (Hsa)
- LOC100495918: implicated via orthology, IEA based on NPPB (Hsa)
- LOC100497748: marker via orthology, IEA based on THBD (Hsa), Thbd (Rno)
- LOC100497762: marker via orthology, IEA based on C3 (Rno)
- LOC100497914: marker via orthology, IEA based on C3 (Rno)
- LOC101730495: marker via orthology, IEA based on Crp (Rno)
- LOC101731804: marker via orthology, IEA based on Mmp7 (Rno)
- LOC101734099: marker via orthology, IEA based on C3 (Rno)
- LOC101734865: implicated via orthology, IEA based on ABO (Hsa)
- LOC101734942: implicated via orthology, IEA based on Ptprj (Rno)
- LOC105945483: implicated via orthology, IEA based on CYP2J2 (Hsa)
- LOC105946938: marker via orthology, IEA based on IL1B (Hsa), Il1b (Rno) | implicated via orthology, IEA based on Il1b (Rno)
- LOC108644479: marker via orthology, IEA based on Crp (Rno)
- LOC108646250: marker via orthology, IEA based on C3 (Rno)
- LOC116406760: implicated via orthology, IEA based on ABO (Hsa)
- LOC116408605 (interstitial collagenase-like): marker via orthology, IEA based on Mmp7 (Rno)
- LOC116408818: marker via orthology, IEA based on PTH (Hsa)
- LOC116408897: marker via orthology, IEA based on Mmp7 (Rno)
- LOC116408899: marker via orthology, IEA based on Mmp7 (Rno)
- lox: implicated via orthology, IEA based on LOX (Hsa), Lox (Rno)
- lpl: implicated via orthology, IEA based on LPL (Hsa)
- lrp2: implicated via orthology, IEA based on Lrp2 (Rno)
- lta (lymphotoxin alpha): implicated via orthology, IEA based on LTA (Hsa)
- map1lc3a: marker via orthology, IEA based on Map1lc3a (Rno)
- mapk8: implicated via orthology, IEA based on Mapk8 (Rno)
- mas1: implicated via orthology, IEA based on Mas1 (Rno)
- mas1l: implicated via orthology, IEA based on Mas1 (Rno)
- mfn2: marker via orthology, IEA based on Mfn2 (Rno)
- MGC108147: marker via orthology, IEA based on Crp (Rno)
- mhc2-daa: implicated via orthology, IEA based on HLA-DQA1 (Hsa)
- mif: implicated via orthology, IEA based on Mif (Rno)
- mme: implicated via orthology, IEA based on Mme (Rno)
- mmp1: implicated via orthology, IEA based on MMP1 (Hsa)
- mmp2: marker via orthology, IEA based on Mmp2 (Rno) | implicated via orthology, IEA based on MMP2 (Hsa)
- mmp7: marker via orthology, IEA based on Mmp7 (Rno)
- mmp9.2: implicated via orthology, IEA based on MMP9 (Hsa) | marker via orthology, IEA based on MMP9 (Hsa), Mmp9 (Rno)
- mov10: implicated via orthology, IEA based on MOV10 (Hsa)
- msx2: marker via orthology, IEA based on Msx2 (Rno)
- mtor: implicated via orthology, IEA based on Mtor (Rno)
- mtpn: implicated via orthology, IEA based on Mtpn (Rno)
- mtr (5-methyltetrahydrofolate-homocysteine methyltransferase): implicated via orthology, IEA based on MTR (Hsa)
- mttp: implicated via orthology, IEA based on MTTP (Hsa)
- mybph: implicated via orthology, IEA based on Mybph (Rno)
- myo6: implicated via orthology, IEA based on Myo6 (Rno)
- myod1: marker via orthology, IEA based on Myod1 (Rno)
- ncf2 (neutrophil cytosolic factor 2): marker via orthology, IEA based on Ncf2 (Rno)
- nfe2l2: marker via orthology, IEA based on Nfe2l2 (Rno)
- nfkbia: marker via orthology, IEA based on Nfkbia (Rno)
- ngf: marker via orthology, IEA based on Ngf (Rno)
- ngfr: implicated via orthology, IEA based on Ngfr (Rno)
- nherf1: marker via orthology, IEA based on Nherf1 (Rno)
- nherf2: marker via orthology, IEA based on Nherf2 (Rno)
- nisch: implicated via orthology, IEA based on Nisch (Rno)
- nos1: marker via orthology, IEA based on Nos1 (Rno)
- nos2: marker via orthology, IEA based on Nos2 (Rno)
- nos3: marker via orthology, IEA based on Nos3 (Rno) | implicated via orthology, IEA based on NOS3 (Hsa), Nos3 (Rno)
- nox4: marker via orthology, IEA based on Nox4 (Rno)
- nphp3: implicated via orthology, IEA based on NPHP3 (Hsa)
- nppa: implicated via orthology, IEA based on Nppa (Mmu) | marker via orthology, IEA based on Nppa (Rno)
- nppc: marker via orthology, IEA based on NPPC (Hsa) | implicated via orthology, IEA based on NPPC (Hsa)
- npr1: implicated via orthology, IEA based on Npr1 (Rno)
- npr3: implicated via orthology, IEA based on NPR3 (Hsa)
- npy: implicated via orthology, IEA based on NPY (Hsa), Npy (Rno) | marker via orthology, IEA based on Npy (Rno)
- nqo1: implicated via orthology, IEA based on Nqo1 (Rno); IEA based on NQO1 (Hsa)
- nr2f2: implicated via orthology, IEA based on Nr2f2 (Rno)
- nr3c1: implicated via orthology, IEA based on Nr3c1 (Rno)
- nr3c2: implicated via orthology, IEA based on NR3C2 (Hsa)
- ntm (neurotrimin): implicated via orthology, IEA based on NTM (Hsa)
- nudt1: marker via orthology, IEA based on Nudt1 (Rno)
- ogg1: implicated via orthology, IEA based on OGG1 (Hsa)
- opa1: marker via orthology, IEA based on Opa1 (Rno)
- oxt: implicated via orthology, IEA based on Oxt (Rno)
- oxtr: marker via orthology, IEA based on Oxtr (Rno)
- pappa: marker via orthology, IEA based on PAPPA (Hsa)
- pdgfb: marker via orthology, IEA based on Pdgfb (Rno)
- pdgfra: marker via orthology, IEA based on Pdgfra (Rno)
- pdgfrb (platelet-derived growth factor receptor, beta polypeptide): marker via orthology, IEA based on Pdgfrb (Rno)
- pik3r1: implicated via orthology, IEA based on Pik3r1 (Rno)
- pkm: marker via orthology, IEA based on Pkm (Rno)
- plcd1: marker via orthology, IEA based on Plcd1 (Rno)
- plekha7: implicated via orthology, IEA based on Plekha7 (Rno)
- pnmt: marker via orthology, IEA based on Pnmt (Rno) | implicated via orthology, IEA based on PNMT (Hsa)
- pon2: implicated via orthology, IEA based on PON1 (Hsa)
- postn: marker via orthology, IEA based on Postn (Rno)
- ppara: implicated via orthology, IEA based on Ppara (Rno)
- pparg: marker via orthology, IEA based on Pparg (Rno) | implicated via orthology, IEA based on PPARG (Hsa), Pparg (Rno)
- prkca: implicated via orthology, IEA based on Prkca (Rno)
- prkcb (protein kinase C beta): implicated via orthology, IEA based on Prkcb (Rno)
- prkcd: marker via orthology, IEA based on PRKCD (Hsa), Prkcd (Rno) | implicated via orthology, IEA based on Prkcd (Rno)
- prkce: implicated via orthology, IEA based on Prkce (Rno)
- prkg1 (protein kinase cGMP-dependent 1): marker via orthology, IEA based on Prkg1 (Rno)
- prlhr: implicated via orthology, IEA based on PRLHR (Hsa)
- ptgdr: marker via orthology, IEA based on Ptgdr (Rno)
- ptgds: marker via orthology, IEA based on PTGDS (Hsa)
- ptgis: marker via orthology, IEA based on Ptgis (Rno) | implicated via orthology, IEA based on PTGIS (Hsa)
- ptgr1: marker via orthology, IEA based on Ptgr1 (Rno)
- ptgr1.2: marker via orthology, IEA based on Ptgr1 (Rno)
- ptgr1.3: marker via orthology, IEA based on Ptgr1 (Rno)
- ptgs2: implicated via orthology, IEA based on Ptgs2 (Rno)
- ptk2: implicated via orthology, IEA based on Ptk2 (Rno)
- ptk2b: implicated via orthology, IEA based on PTK2B (Hsa) | marker via orthology, IEA based on Ptk2b (Rno)
- ptpn1: marker via orthology, IEA based on Ptpn1 (Rno)
- ptprc: marker via orthology, IEA based on Ptprc (Rno)
- ptprd: implicated via orthology, IEA based on PTPRD (Hsa)
- qdpr: marker via orthology, IEA based on Qdpr (Rno)
- rad51: implicated via orthology, IEA based on Rad51 (Rno)
- rag1: implicated via orthology, IEA based on Rag1 (Rno)
- ramp2: marker via orthology, IEA based on RAMP2 (Hsa), Ramp2 (Rno) | implicated via orthology, IEA based on RAMP2 (Hsa)
- rasgrp3: implicated via orthology, IEA based on RASGRP3 (Hsa)
- rbfox2: marker via orthology, IEA based on Rbfox2 (Rno)
- rbp4 (retinol binding protein 4): marker via orthology, IEA based on Rbp4 (Rno); IEA based on RBP4 (Hsa)
- rela: marker via orthology, IEA based on Rela (Rno)
- ren: marker via orthology, IEA based on Ren (Rno) | implicated via orthology, IEA based on REN (Hsa), Ren (Rno)
- retn.3: implicated via orthology, IEA based on RETN (Hsa)
- rffl: marker via orthology, IEA based on Rffl (Rno)
- rgs2 (regulator of G-protein signaling 2): marker via orthology, IEA based on Rgs2 (Rno)
- rgs4: marker via orthology, IEA based on Rgs4 (Rno)
- rgs5: marker via orthology, IEA based on Rgs5 (Rno)
- rhoa.2 (ras homolog gene family, member A, gene 2): marker via orthology, IEA based on Rhoa (Rno)
- rhoc: marker via orthology, IEA based on Rhoa (Rno)
- rnls: implicated via orthology, IEA based on RNLS (Hsa)
- rnpep: implicated via orthology, IEA based on Rnpep (Rno)
- s1pr1: implicated via orthology, IEA based on S1pr1 (Rno)
- sbf1: implicated via orthology, IEA based on Sbf1 (Rno)
- scnn1a: marker via orthology, IEA based on Scnn1a (Rno)
- scnn1b: marker via orthology, IEA based on Scnn1b (Rno)
- scnn1g: marker via orthology, IEA based on Scnn1g (Rno)
- serpina1: marker via orthology, IEA based on SERPINA1 (Hsa)
- serpine1: marker via orthology, IEA based on SERPINE1 (Hsa), Serpine1 (Rno) | implicated via orthology, IEA based on Serpine1 (Rno)
- serpine2: marker via orthology, IEA based on Serpine2 (Rno)
- serpinf2: marker via orthology, IEA based on SERPINF2 (Hsa)
- sgk1: implicated via orthology, IEA based on SGK1 (Hsa)
- sh2b3: implicated via orthology, IEA based on Sh2b3 (Rno)
- slc12a2: implicated via orthology, IEA based on Slc12a2 (Rno)
- slc2a1: marker via orthology, IEA based on Slc2a1 (Rno)
- slc2a3: marker via orthology, IEA based on Slc2a3 (Rno)
- slc4a4: marker via orthology, IEA based on Slc4a4 (Rno)
- slc5a2 (solute carrier family 5 (sodium/glucose cotransporter), member 2): implicated via orthology, IEA based on Slc5a2 (Rno)
- slc6a19: marker via orthology, IEA based on Slc6a19 (Rno)
- slc6a2: implicated via orthology, IEA based on SLC6A2 (Hsa)
- slc6a3: marker via orthology, IEA based on Slc6a3 (Rno)
- slc8a1: implicated via orthology, IEA based on SLC8A1 (Hsa) | marker via orthology, IEA based on Slc8a1 (Rno)
- slc9a3: implicated via orthology, IEA based on Slc9a3 (Rno)
- sod1: marker via orthology, IEA based on SOD1 (Hsa), Sod1 (Rno) | implicated via orthology, IEA based on SOD1 (Hsa)
- sod2: implicated via orthology, IEA based on SOD2 (Hsa), Sod2 (Rno)
- sod3: implicated via orthology, IEA based on Sod3 (Rno)
- sqstm1: marker via orthology, IEA based on Sqstm1 (Rno)
- src: implicated via orthology, IEA based on Src (Rno)
- srf (serum response factor): implicated via orthology, IEA based on Srf (Rno)
- sst: marker via orthology, IEA based on Sst (Rno)
- sts: marker via orthology, IEA based on Sts (Rno)
- tac3: marker via orthology, IEA based on Tac3 (Rno)
- tacr3: implicated via orthology, IEA based on Tacr3 (Rno)
- tbxas1: implicated via orthology, IEA based on Tbxas1 (Rno)
- tf: marker via orthology, IEA based on TF (Hsa)
- tgfb1: implicated via orthology, IEA based on Tgfb1 (Rno) | marker via orthology, IEA based on TGFB1 (Hsa), Tgfb1 (Rno)
- th: implicated via orthology, IEA based on TH (Hsa) | marker via orthology, IEA based on Th (Rno)
- thbd: marker via orthology, IEA based on THBD (Hsa), Thbd (Rno)
- timp1: marker via orthology, IEA based on TIMP1 (Hsa), Timp1 (Rno)
- tjp2: marker via orthology, IEA based on Tjp2 (Rno)
- tnf: implicated via orthology, IEA based on TNF (Hsa), Tnf (Rno) | marker via orthology, IEA based on Tnf (Rno)
- tnfrsf11b (tumor necrosis factor receptor superfamily member 11b): marker via orthology, IEA based on TNFRSF11B (Hsa)
- tph2: implicated via orthology, IEA based on Tph2 (Rno)
- trh (thyrotropin-releasing hormone): implicated via orthology, IEA based on Trh (Rno)
- trhr: implicated via orthology, IEA based on TRHR (Hsa), Trhr (Rno)
- ucn: marker via orthology, IEA based on UCN (Hsa)
- ucp1: implicated via orthology, IEA based on UCP1 (Hsa)
- ucp2: implicated via orthology, IEA based on UCP2 (Hsa), Ucp2 (Rno)
- ucp3 (uncoupling protein 3 (mitochondrial, proton carrier)): marker via orthology, IEA based on Ucp3 (Rno)
- ugcg (UDP-glucose ceramide glucosyltransferase): marker via orthology, IEA based on Ugcg (Rno)
- uts2: marker via orthology, IEA based on UTS2 (Hsa) | implicated via orthology, IEA based on Uts2 (Rno)
- uts2r: implicated via orthology, IEA based on Uts2r (Rno)
- vcam1: marker via orthology, IEA based on VCAM1 (Hsa), Vcam1 (Rno) | implicated via orthology, IEA based on Vcam1 (Rno)
- vegfa: implicated via orthology, IEA based on VEGFA (Hsa)
- vegfb: implicated via orthology, IEA based on VEGFA (Hsa)
- vhl: implicated via orthology, IEA based on VHL (Hsa)
- vwf: marker via orthology, IEA based on Vwf (Rno)
- wnk1: implicated via orthology, IEA based on WNK1 (Hsa)
- wnk4: implicated via orthology, IEA based on WNK4 (Hsa), Wnk4 (Rno)
- XB5810166: marker via orthology, IEA based on Crp (Rno)
- XB5857568: marker via orthology, IEA based on Apoa1 (Rno)
- XB5886928: marker via orthology, IEA based on Crp (Rno)
- XB5951253: implicated via orthology, IEA based on MOV10 (Hsa)
- XB982628: implicated via orthology, IEA based on PRLHR (Hsa)
- xdh (xanthine dehydrogenase): implicated via orthology, IEA based on XDH (Hsa), Xdh (Rno) | marker via orthology, IEA based on Xdh (Rno)
- xrcc1: implicated via orthology, IEA based on XRCC1 (Hsa)
- xrcc3: implicated via orthology, IEA based on XRCC3 (Hsa)
- ywhaz: marker via orthology, IEA based on Ywhaz (Rno)

Disease: hypertension
An artery disease characterized by chronic elevated blood pressure in the arteries.
Identifier: DOID:10763
Synonyms: high blood pressure; high blood pressures; HTN; hyperpiesia; vascular hypertensive disorder
Parent terms: is a artery disease
Child terms with annotated genes: hypertension and brachydactyly syndrome (1); malignant hypertension (4); essential hypertension (42); secondary hypertension (80); hypertensive retinopathy (4); pulmonary hypertension (281); Pregnancy-Induced Hypertension (175)
